Set: GOCC_CHROMOSOME_CENTROMERIC_REGION
Species: Mus musculus
Database: MSigDB 2026.2.Mm, GO cellular component
Description: chromosome, centromeric region
Exact source: GO:0000775

Members (260):
Actb, Actl6a, Actl6b, Ahctf1, Anapc16, Apc, Arhgap33os, Arid2, Atrx, Aurka, Aurkb, Aurkc, Baz1a, Baz1b, BC005624, Birc5, Bod1, Brd7, Bub1, Bub1b, Bub3, Cbx1, Cbx3, Cbx5, Ccnb1,
Cdc20, Cdca8, Cdk11b, Cdt1, Cebpb, Cenpa, Cenpb, Cenpc1, Cenpe, Cenpf, Cenph, Cenpi, Cenpk, Cenpl, Cenpm, Cenpn, Cenpo, Cenpp, Cenpq, Cenps, Cenpt, Cenpu, Cenpv, Cenpw, Cenpx,
Cfdp1, Champ1, Chmp1a, Chmp1b, Chmp2a, Chmp2b, Chmp3, Chmp4b, Chmp4c, Chmp5, Chmp6, Chmp7, Chrac1, Ckap5, Clasp1, Clasp2, Crebbp, Ctcf, Dapk3, Daxx, Dctn1, Dctn2, Dctn4, Dnmt1, Dnmt3a,
Dnmt3b, Dscc1, Dsn1, Dync1i1, Dync1li1, Dync1li2, Dynll1, Dynlt3, Ercc6l, Ercc6l2, Esco2, Ezh2, Fbxo28, Fbxo47, Fbxw11, Firrm, Flywch1, Fmr1, G2e3, Gpatch11, Gtf2b, H2ac11, H2ac13, H2ac15, H2ac22,
H2ac23, H2ac24, H2ac4, H2ac6, H2ac7, H2ac8, H2al1a, H2al1b, H2al1e, H2al1j, H2al1k, H2al1m, H2al1n, H2al1o, H2al2a, H2bc21, H3f3c, H4c1, Hells, Hjurp, Hnrnpu, Hsf1, Ikzf1, Incenp, Itgb3bp,
Kat2b, Kat5, Kat7, Kat8, Kdm4a, Kdm4b, Kdm4c, Kdm4d, Kif18a, Kif2c, Kmt5b, Kmt5c, Knl1, Knstrn, Kntc1, Lrwd1, Luzp1, Macroh2a1, Mad1l1, Mad2l1, Meaf6, Meikin, Mis12, Mis18a, Mis18bp1,
Mki67, Mtbp, Mtcl1, Ncapd2, Ncapd3, Ncapg, Ndc80, Nde1, Ndel1, Nek2, Ngdn, Nsl1, Nsmce1, Nuf2, Nup107, Nup133, Nup160, Nup37, Nup43, Nup85, Nup98, Oip5, Orc2, Pafah1b1, Pbrm1,
Phf10, Phf2, Pinx1, Pkhd1, Plk1, Plk2, Plk3, Plk5, Pmf1, Pole3, Ppp1r12a, Ppp2ca, Ppp2cb, Ppp2r1a, Ppp2r5a, Ppp2r5c, Prpf4b, Psen1, Psen2, Rad21, Rangap1, Rassf2, Rcc2, Rec8, Sec13,
Seh1l, Sgo1, Sgo2a, Sgo2b, Sin3a, Sirt6, Ska1, Ska2, Ska3, Skp1, Smarca4, Smarca5, Smarcb1, Smarcc1, Smarcc2, Smarcd1, Smarcd2, Smarce1, Smc1a, Smc1b, Smc3, Smc4, Smc5, Smc6, Snai1,
Spag5, Spc24, Spc25, Spdl1, Spout1, Ss18l1, Stag2, Stag3, Sugt1, Suv39h1, Suv39h2, Sycp1, Sycp2, Sycp2l, Sycp3, Tex14, Top2a, Tpr, Trappc12, Trp53bp1, Ttk, Uhrf2, Uvrag, Wapl, Wdhd1,
Xpo1, Zfp207, Zfp276, Zfp330, Zfp512, Zfp512b, Zfp618, Zw10, Zwilch, Zwint
